Organism: Dictyostelium discoideum
Source: Gene Ontology annotations
Aspect: biological process
Evidence codes: IBA biological aspect of ancestor; IEA electronic annotation; ISS sequence or structural similarity

Genes annotated directly (4):
- bub1 (BUB family protein kinase): acts upstream of or within, ISS | involved in, IEA; IBA
- DDB_G0273201 (DNA-binding HORMA domain-containing protein): involved in, ISS; IBA
- DDB_G0273727 (DNA-binding HORMA domain-containing protein): involved in, ISS; IBA
- mad1: involved in, IEA; IBA

Genes annotated directly: involved in, IBA (5):
mps1, DDB_G0288367, DDB_G0270150, DDB_G0279597, bub3

GO term: mitotic spindle assembly checkpoint signaling
A mitotic cell cycle checkpoint that delays mitotic sister chromatid separation and consequently the mitotic metaphase/anaphase transition until the spindle is correctly assembled and chromosomes are attached to the spindle. Spindle assembly checkpoint signaling begins with the activated Mph family kinase, and results in the inhibition of the Anaphase Promoting Complex and its activator Sleepy/Cdc20 by the mitotic checkpoint complex (MCC).
Identifier: GO:0007094
Synonyms: mitotic cell cycle spindle assembly checkpoint; mitotic checkpoint; mitotic spindle assembly checkpoint; mitotic spindle assembly checkpoint signalling; signal transduction involved in mitotic cell cycle spindle assembly checkpoint; signal transduction involved in mitotic spindle assembly checkpoint
Parent terms: is a negative regulation of mitotic metaphase/anaphase transition; is a spindle assembly checkpoint signaling; is a mitotic spindle checkpoint signaling
